Gene set: 16287073-Table4
Species: Homo sapiens
Database: Harmonizome dataset GeneSigDB Published Gene Signatures
Study: PMID:16287073
Link: http://genesigdb.org/genesigdb/signaturedetail.jsp?signatureId=16287073-Table4
Set type: PubMedID
Association: gene-PubMedID associations by PubMedID of publication reporting gene signature
Measurement: association by data aggregation

Genes (14):
- WTAP (WT1 associated protein)
- HDAC2 (histone deacetylase 2)
- ZNF74 (zinc finger protein 74)
- INPP5A (inositol polyphosphate-5-phosphatase A)
- LBR (lamin B receptor)
- FN1 (fibronectin 1)
- PCNA (proliferating cell nuclear antigen)
- COL3A1 (collagen type III alpha 1 chain)
- CDC42EP4 (CDC42 effector protein 4)
- SGPP1 (sphingosine-1-phosphate phosphatase 1)
- SENP6 (SUMO specific peptidase 6)
- HIF1A (hypoxia inducible factor 1 subunit alpha)
- ITGAE (integrin subunit alpha E)
- TOP2A (DNA topoisomerase II alpha)
